microRNA set: DHX38
Species: Homo sapiens
Database: miEAA, NPInter mature

microRNAs (10):
hsa-miR-125b-5p, hsa-miR-1323, hsa-miR-16-1-3p, hsa-miR-22-3p, hsa-miR-3198, hsa-miR-342-3p, hsa-miR-425-3p, hsa-miR-4294, hsa-miR-4309, hsa-miR-548o-3p
